# RBM39 (RNA binding motif protein 39) (part 1 of 6)

Organism: Homo sapiens
Source: GTRD 20.06
Method: at least one ChIP-seq meta-cluster of the factor in the promoter, -1000 to +100 bp from the transcription start site

Bound genes (16134):
A1BG, A1BG-AS1, A2M, A2M-AS1, AAAS, AACS, AADAT, AAGAB, AAMDC, AAMP, AANAT, AAR2, AARS1, AARS2, AARSD1, AASDH, AASDHPPT, AATBC, AATF, ABALON, ABAT, ABCA1, ABCA11P, ABCA15P, ABCA17P,
ABCA2, ABCA3, ABCA6, ABCA7, ABCB10, ABCB4, ABCB6, ABCB8, ABCB9, ABCC1, ABCC10, ABCC12, ABCC3, ABCC4, ABCC5, ABCC6P1, ABCC9, ABCD3, ABCD4, ABCE1, ABCF1, ABCF2, ABCF3, ABCG5, ABCG8,
ABHD10, ABHD11, ABHD12, ABHD13, ABHD14A, ABHD14A-ACY1, ABHD14B, ABHD16A, ABHD17A, ABHD17B, ABHD17C, ABHD18, ABHD2, ABHD3, ABHD5, ABHD6, ABI2, ABITRAM, ABL1, ABL2, ABLIM1, ABLIM3, ABR, ABRAXAS1, ABRAXAS2,
ABT1, ABTB1, ABTB2, ABTB3, AC000068.2, AC000068.3, AC002310.2, AC002310.4, AC002456.1, AC002470.1, AC002551.1, AC003102.1, AC003991.1, AC004023.1, AC004233.1, AC004233.2, AC004233.3, AC004253.1, AC004522.3, AC004528.1, AC004528.2, AC004771.2, AC004771.3, AC004803.1, AC004825.2,
AC004839.2, AC004875.1, AC004895.1, AC004908.2, AC004917.1, AC005224.1, AC005225.2, AC005256.1, AC005332.1, AC005332.4, AC005339.1, AC005342.1, AC005379.1, AC005391.1, AC005486.1, AC005523.1, AC005586.2, AC005696.1, AC005696.2, AC005726.1, AC005740.4, AC005759.1, AC005779.2, AC005785.1, AC005828.4,
AC005920.4, AC006116.9, AC006157.1, AC006213.2, AC006238.1, AC006449.1, AC006449.2, AC006449.6, AC006483.2, AC006547.2, AC006960.2, AC006960.3, AC006974.2, AC007099.2, AC007114.2, AC007193.2, AC007250.1, AC007292.3, AC007333.1, AC007405.2, AC007405.3, AC007601.2, AC007608.2, AC007663.3, AC007663.4,
AC007881.3, AC007950.2, AC007991.3, AC007993.2, AC008115.1, AC008280.3, AC008403.3, AC008438.2, AC008443.3, AC008443.4, AC008543.5, AC008569.1, AC008572.1, AC008608.2, AC008622.2, AC008655.2, AC008667.3, AC008667.4, AC008686.1, AC008734.2, AC008735.1, AC008736.2, AC008738.1, AC008738.3, AC008750.5,
AC008764.6, AC008764.7, AC008870.3, AC008875.1, AC008878.4, AC008897.2, AC008991.1, AC008992.1, AC009061.1, AC009065.1, AC009065.5, AC009065.7, AC009086.2, AC009088.2, AC009093.4, AC009097.2, AC009097.4, AC009126.1, AC009133.2, AC009133.4, AC009163.7, AC009309.1, AC009403.2, AC009407.1, AC009511.2,
AC009560.1, AC009570.1, AC009720.1, AC009812.1, AC009831.1, AC009961.1, AC010198.1, AC010205.1, AC010319.5, AC010325.2, AC010327.5, AC010333.3, AC010335.1, AC010336.1, AC010336.2, AC010487.3, AC010504.1, AC010519.1, AC010525.1, AC010542.5, AC010547.2, AC010618.2, AC010624.2, AC010632.1, AC010654.1,
AC010719.1, AC010735.2, AC010761.1, AC010761.2, AC010761.5, AC010761.6, AC010883.1, AC010894.3, AC010907.2, AC010913.1, AC010973.2, AC010980.1, AC010997.5, AC011374.1, AC011445.2, AC011450.1, AC011461.1, AC011466.1, AC011468.5, AC011481.1, AC011491.3, AC011495.3, AC011498.1, AC011498.2, AC011509.1,
AC011511.3, AC011815.1, AC011815.2, AC011899.3, AC012073.1, AC012306.2, AC012313.7, AC012313.9, AC012358.3, AC012366.1, AC012368.1, AC012442.2, AC012456.2, AC012508.1, AC012511.1, AC012615.1, AC012615.4, AC012676.1, AC012676.3, AC012676.4, AC013394.1, AC013451.2, AC013565.3, AC013726.1, AC015795.1,
AC015802.1, AC015802.4, AC015802.5, AC015813.1, AC015813.4, AC015849.2, AC015912.3, AC016027.1, AC016257.1, AC016405.2, AC016586.1, AC016700.3, AC016735.1, AC016738.1, AC016773.1, AC016876.3, AC017083.1, AC017104.3, AC017116.1, AC018529.1, AC018553.2, AC018653.1, AC018653.3, AC018730.1, AC018761.2,
AC018926.2, AC019080.4, AC019131.1, AC019254.1, AC019349.1, AC020558.1, AC020656.1, AC020656.2, AC020659.2, AC020765.2, AC020900.1, AC020908.2, AC020910.5, AC020922.4, AC020934.2, AC021016.3, AC021549.1, AC021678.2, AC022007.1, AC022098.2, AC022098.4, AC022144.1, AC022146.2, AC022154.1, AC022167.2,
AC022201.2, AC022364.1, AC022400.2, AC022509.4, AC022613.2, AC022784.3, AC022916.1, AC023078.1, AC023137.1, AC023310.4, AC023347.1, AC023389.1, AC023403.1, AC023509.3, AC023790.2, AC024267.6, AC024651.2, AC024909.1, AC025048.1, AC025262.1, AC025283.2, AC025287.2, AC025754.1, AC025766.1, AC026191.1,
AC026202.2, AC026458.2, AC026471.4, AC026691.1, AC026803.2, AC026954.3, AC027243.1, AC027277.2, AC027307.1, AC027307.3, AC027601.3, AC027644.3, AC027682.6, AC027796.1, AC034102.3, AC034102.6, AC034198.2, AC040914.1, AC044802.2, AC044849.1, AC048341.2, AC051619.4, AC051619.6, AC051619.8, AC053503.5,
AC063976.1, AC064801.1, AC064807.3, AC064836.3, AC067930.1, AC068025.1, AC068134.2, AC068205.1, AC068205.2, AC068389.2, AC068418.1, AC068473.5, AC068580.1, AC068594.1, AC068620.2, AC068724.1, AC068790.6, AC068831.6, AC068987.2, AC069148.1, AC069213.1, AC073046.1, AC073263.2, AC073283.2, AC073314.1,
AC073389.1, AC073508.3, AC073517.1, AC073896.4, AC073957.1, AC074011.1, AC074032.1, AC074050.2, AC074099.1, AC074138.1, AC074212.1, AC074286.1, AC078802.1, AC078846.1, AC078852.2, AC078883.2, AC078909.1, AC079174.1, AC079305.1, AC079305.3, AC079313.2, AC079610.1, AC079766.1, AC079801.1, AC079834.2,
AC079949.1, AC079949.2, AC080013.5, AC080188.1, AC083843.2, AC083880.1, AC083900.1, AC084018.1, AC084018.2, AC084082.1, AC084125.4, AC084809.1, AC087222.1, AC087289.5, AC087318.1, AC087388.1, AC087477.3, AC087477.5, AC087500.2, AC087521.1, AC087623.2, AC087741.1, AC087741.2, AC087752.3, AC090115.1,
AC090164.2, AC090360.1, AC090527.3, AC090559.2, AC090589.2, AC090607.5, AC090630.1, AC090826.2, AC090844.2, AC090912.1, AC090970.2, AC091045.1, AC091133.3, AC091153.2, AC091212.1, AC091271.1, AC091564.2, AC091965.1, AC092067.1, AC092118.2, AC092119.2, AC092119.3, AC092143.2, AC092171.4, AC092295.1,
AC092431.1, AC092468.1, AC092720.1, AC092807.3, AC092811.1, AC092941.1, AC092941.2, AC092944.1, AC093072.1, AC093152.1, AC093248.1, AC093249.2, AC093458.1, AC093484.4, AC093503.1, AC093512.1, AC093523.1, AC093627.3, AC093702.1, AC093734.1, AC093752.2, AC093849.1, AC093904.1, AC096536.2, AC096649.1,
AC096920.1, AC097478.1, AC097532.2, AC098614.1, AC098828.2, AC098850.2, AC098934.4, AC099343.2, AC099508.1, AC099524.1, AC099684.3, AC099811.5, AC100778.3, AC100788.1, AC100791.1, AC100793.2, AC100830.2, AC103564.1, AC103591.3, AC103724.3, AC103952.1, AC104002.3, AC104123.1, AC104135.1, AC104187.1,
AC104389.2, AC104472.1, AC104521.1, AC104534.1, AC104564.4, AC104653.2, AC104662.2, AC105020.6, AC105105.2, AC105137.2, AC105206.1, AC105935.1, AC106028.2, AC106739.1, AC106799.1, AC106820.4, AC106874.1, AC107294.1, AC107398.2, AC107884.2, AC107993.1, AC108002.1, AC108134.2, AC108142.1, AC108488.1,
AC108673.2, AC110285.2, AC110285.5, AC110285.6, AC110769.1, AC110769.2, AC112220.2, AC112907.3, AC113331.1, AC114271.1, AC114489.1, AC114956.1, AC114956.3, AC115618.1, AC115989.1, AC116021.1, AC116036.2, AC116351.2, AC116366.1, AC118344.1, AC118553.1, AC118754.2, AC118755.2, AC119424.1, AC119427.1,
AC119677.1, AC120024.1, AC120498.9, AC121338.2, AC121757.1, AC121761.2, AC122710.1, AC123595.2, AC123912.2, AC124861.1, AC125494.1, AC125611.3, AC126175.2, AC126763.1, AC126773.6, AC127002.2, AC127496.2, AC127496.4, AC127496.5, AC128687.2, AC128709.1, AC130343.2, AC130371.1, AC131212.1, AC131235.3,
AC132217.1, AC132872.1, AC132872.3, AC132938.1, AC133550.3, AC133552.5, AC133919.1, AC133919.2, AC134043.2, AC134312.1, AC134349.1, AC134682.1, AC134772.1, AC135048.2, AC135048.3, AC135050.5, AC135178.4, AC136475.3, AC136475.4, AC136475.5, AC136618.1, AC137579.1, AC137579.2, AC137590.1, AC137590.2,
AC137630.3, AC138028.3, AC138028.6, AC138466.1, AC139149.1, AC139493.2, AC139530.1, AC139887.1, AC139887.4, AC142472.1, AC145124.1, AC145207.2, AC145207.6, AC145207.7, AC145285.2, AC145285.3, AC145285.6, AC147067.1, AC231533.1, AC233992.1, AC233992.3, AC242426.2, AC242426.3, AC243547.2, AC243571.2,
AC243585.2, AC243829.1, AC243960.1, AC244453.2, AC245014.3, AC245052.1, AC245140.2, AC245884.8, AC245884.9, AC246785.3, AC254629.1, AC254633.1, ACAA1, ACAA2, ACACA, ACACB, ACAD10, ACAD11, ACAD8, ACAD9, ACADL, ACADM, ACADS, ACADSB, ACADVL,
ACAP1, ACAP3, ACAT1, ACAT2, ACBD3, ACBD4, ACBD5, ACBD7, ACCS, ACD, ACE, ACER2, ACER3, ACHE, ACIN1, ACKR2, ACLY, ACO1, ACO2, ACOT11, ACOT12, ACOT13, ACOT2, ACOT7, ACOT8,
ACOT9, ACOX1, ACOX2, ACP1, ACP2, ACP4, ACP5, ACSBG1, ACSF2, ACSF3, ACSL3, ACSL4, ACSL6, ACSL6-AS1, ACSM5, ACSS1, ACSS2, ACSS3, ACTB, ACTG1, ACTG1P25, ACTL6B, ACTL8, ACTMAP, ACTN1,
ACTN1-DT, ACTN2, ACTN3, ACTN4, ACTR10, ACTR1B, ACTR2, ACTR3, ACTR3B, ACTR3C, ACTR5, ACTR6, ACTR8, ACVR1, ACVR1C, ACVR2A, ACVR2B, ACY1, ACY3, ACYP1, ACYP2, AD000671.3, ADA, ADAD2, ADAM10,
ADAM11, ADAM15, ADAM17, ADAM22, ADAM23, ADAM32, ADAM33, ADAM8, ADAMTS1, ADAMTS14, ADAMTS17, ADAMTS19, ADAMTS3, ADAMTS6, ADAMTS7, ADAMTS7P4, ADAMTS8, ADAMTSL3, ADAMTSL4, ADAMTSL5, ADAP1, ADAP2, ADAR, ADARB1, ADAT1,
ADAT2, ADAT3, ADCK1, ADCK5, ADCY3, ADCY4, ADCY5, ADCY6, ADCY6-DT, ADCY7, ADCY9, ADD1, ADD2, ADD3, ADD3-AS1, ADGB, ADGB-DT, ADGRA2, ADGRA3, ADGRA3P1, ADGRB2, ADGRB3, ADGRE2, ADGRE3, ADGRE5,
ADGRF3, ADGRG1, ADGRG3, ADGRG6, ADGRL1, ADGRL1-AS1, ADGRL3, ADGRV1, ADH4, ADH5, ADHFE1, ADI1, ADIPOR1, ADIPOR2, ADISSP, ADK, ADM2, ADNP, ADNP-AS1, ADNP2, ADO, ADORA2A, ADPGK, ADPGK-AS1, ADPRH,
ADPRHL1, ADPRM, ADPRS, ADRA1A, ADRA1B, ADRA1D, ADRA2C, ADRB1, ADRB3, ADRM1, ADSL, ADSS1, ADSS2, AEBP2, AEN, AF111167.1, AF129075.2, AF129408.1, AF213884.3, AFAP1L1, AFDN, AFF1, AFF3, AFF4, AFF4-DT,
AFG1L, AFG2A, AFG2B, AFG3L1P, AFG3L2, AFMID, AGA, AGAP1, AGAP1-IT1, AGAP3, AGBL2, AGBL3, AGBL4, AGBL5, AGBL5-AS1, AGER, AGFG1, AGFG2, AGGF1, AGK, AGK-DT, AGL, AGMAT, AGO1, AGO2,
AGO3, AGPAT1, AGPAT3, AGPAT4, AGPAT5, AGPS, AGPS-DT, AGRN, AGT, AGTPBP1, AGTR1, AGTRAP, AGXT, AHCTF1, AHCY, AHCYL1, AHCYL2, AHDC1, AHI1, AHI1-DT, AHNAK, AHNAK2, AHRR, AHSA2P, AHSG,
AIDA, AIDAP2, AIF1L, AIFM1, AIFM2, AIFM3, AIG1, AIMP1, AIMP2, AIP, AIPL1, AIRIM, AJ003147.2, AJAP1, AJUBA, AK1, AK2, AK3, AK4, AK5, AK6, AK7, AK8, AK9, AKAIN1,
AKAP1, AKAP1-DT, AKAP10, AKAP11, AKAP12, AKAP17A, AKAP19, AKAP2, AKAP3, AKAP7, AKAP8, AKAP8L, AKAP9, AKIRIN1, AKIRIN2, AKNA, AKNAD1, AKR1A1, AKR1B1, AKR1D1, AKR7A2, AKT1, AKT1S1, AKT2, AKTIP,
AL008635.1, AL008718.2, AL008721.2, AL009181.1, AL020996.1, AL020997.2, AL021707.1, AL021807.1, AL021878.2, AL022157.1, AL022313.2, AL022328.1, AL023581.2, AL023803.3, AL023806.1, AL031432.3, AL031587.4, AL031600.3, AL031665.2, AL031673.1, AL031714.1, AL031848.2, AL033504.1, AL033528.2, AL034374.1,
AL034428.1, AL034546.1, AL034548.1, AL035045.1, AL035420.3, AL035427.1, AL035691.1, AL049597.2, AL049612.1, AL049780.2, AL049796.1, AL049840.3, AL049840.5, AL049874.3, AL080276.2, AL096869.3, AL109811.4, AL109945.1, AL110115.2, AL117332.1, AL117335.1, AL117379.1, AL118558.3, AL121761.1, AL121894.2,
AL121906.1, AL121906.2, AL121929.2, AL132712.1, AL132857.1, AL133215.1, AL133255.1, AL133343.1, AL133346.1, AL133396.2, AL133467.2, AL133551.1, AL136131.2, AL136141.1, AL136301.1, AL136304.1, AL136309.4, AL136361.1, AL137009.1, AL137026.1, AL137060.3, AL137246.2, AL137798.1, AL137802.2, AL137856.1,
AL138762.1, AL138767.1, AL138831.1, AL138831.2, AL138885.2, AL138995.1, AL139035.1, AL139099.4, AL139246.5, AL139286.2, AL139287.1, AL139288.1, AL139317.3, AL139384.2, AL139412.1, AL139424.1, AL139807.1, AL157400.5, AL157813.1, AL157904.1, AL157938.2, AL158151.3, AL158152.2, AL158211.3, AL158835.2,
AL159153.1, AL160291.1, AL160313.1, AL160411.1, AL161421.1, AL161668.1, AL161669.1, AL161729.3, AL161756.1, AL161772.1, AL161785.3, AL161937.1, AL162231.2, AL162258.2, AL162274.1, AL162274.2, AL162311.3, AL162591.2, AL162595.2, AL162713.1, AL162724.1, AL353593.1, AL353622.2, AL353708.1, AL353708.3,
AL353732.1, AL353747.2, AL353771.1, AL353801.3, AL353803.4, AL354674.1, AL354707.1, AL354811.1, AL354861.3, AL354892.1, AL354919.2, AL355001.2, AL355075.4, AL355303.1, AL355472.2, AL355482.1, AL355802.3, AL356310.1, AL356441.1, AL356488.2, AL356652.1, AL356859.1, AL357033.3, AL357078.1, AL357127.1,
AL357140.2, AL357314.1, AL358472.4, AL358613.2, AL358781.1, AL358790.1, AL358933.1, AL359182.1, AL359397.1, AL359710.1, AL359711.2, AL359878.1, AL359915.1, AL360012.1, AL360182.2, AL365295.1, AL365330.1, AL365356.4, AL365436.2, AL390066.1, AL390719.2, AL391069.3, AL391095.3, AL391262.1, AL392046.1,
AL392172.1, AL445237.1, AL445248.1, AL445490.1, AL445645.1, AL445685.1, AL449266.1, AL449423.1, AL450267.1, AL450344.3, AL450468.2, AL450992.1, AL451085.1, AL499627.1, AL512380.2, AL512598.1, AL512604.3, AL512625.2, AL513211.1, AL513314.1, AL513320.1, AL583722.1, AL583722.2, AL590705.1, AL591845.1,
AL592071.1, AL592295.4, AL592494.2, AL596087.3, AL596094.1, AL596442.2, AL606537.1, AL627171.1, AL645608.1, AL645608.4, AL645608.5, AL645608.8, AL645924.1, AL645939.4, AL645941.1, AL645941.3, AL662791.1, AL662844.4, AL662884.1, AL691403.2, AL691482.3, AL731577.2, AL928654.2, AL928921.1, ALAD,
ALAS1, ALCAM, ALDH16A1, ALDH18A1, ALDH1A2, ALDH1L1, ALDH1L2, ALDH2, ALDH3A2, ALDH3B1, ALDH4A1, ALDH7A1, ALDH9A1, ALDOA, ALDOC, ALG1, ALG10, ALG10B, ALG11, ALG13, ALG14, ALG1L9P, ALG2, ALG3, ALG5,
ALG8, ALG9, ALKAL2, ALKBH1, ALKBH2, ALKBH3, ALKBH4, ALKBH5, ALKBH6, ALKBH7, ALKBH8, ALMS1, ALOX12B, ALOX12P2, ALOX5, ALOXE3, ALPK1, ALPL, ALPP, ALX4, ALYREF, AMACR, AMBP, AMBRA1, AMDHD1,
AMDHD2, AMFR, AMIGO2, AMMECR1, AMMECR1L, AMN, AMN1, AMN1-AS1, AMOT, AMOTL2, AMPD2, AMPD3, AMT, AMZ1, AMZ2, AMZ2P1, ANAPC1, ANAPC10, ANAPC11, ANAPC13, ANAPC15, ANAPC16, ANAPC2, ANAPC4, ANAPC5,
ANAPC7, ANG, ANGEL1, ANGEL2, ANGPTL4, ANGPTL6, ANGPTL8, ANK2, ANK3, ANKDD1A, ANKEF1, ANKFY1, ANKH, ANKHD1, ANKIB1, ANKLE2, ANKMY1, ANKMY2, ANKRA2, ANKRD11, ANKRD11-DT, ANKRD12, ANKRD13A, ANKRD13B, ANKRD13C,
ANKRD13C-DT, ANKRD13D, ANKRD16, ANKRD17, ANKRD17-DT, ANKRD18B, ANKRD2, ANKRD20A11P, ANKRD20A5P, ANKRD20A8P, ANKRD23, ANKRD24, ANKRD27, ANKRD28, ANKRD31, ANKRD33, ANKRD33B, ANKRD34A, ANKRD34B, ANKRD34C-AS1, ANKRD35, ANKRD36, ANKRD36B, ANKRD36C, ANKRD39,
ANKRD40, ANKRD42, ANKRD42-DT, ANKRD44, ANKRD46, ANKRD49, ANKRD50, ANKRD52, ANKRD53, ANKRD54, ANKRD6, ANKRD62, ANKRD62P1, ANKRD63, ANKRD65, ANKS1A, ANKS1B, ANKS3, ANKS6, ANKZF1, ANLN, ANO10, ANO3, ANO6, ANO7,
ANO8, ANP32A, ANP32B, ANP32BP1, ANP32E, ANPEP, ANTKMT, ANTXR1, ANTXR2, ANXA11, ANXA2, ANXA2R, ANXA2R-AS1, ANXA4, ANXA5, ANXA7, AOC1, AOC4P, AOPEP, AOX2P, AP000255.1, AP000347.2, AP000350.5, AP000355.1, AP000547.3,
AP000553.2, AP000553.3, AP000640.1, AP000692.2, AP000721.2, AP000757.2, AP000769.2, AP000781.1, AP000842.1, AP000879.2, AP000892.1, AP000894.4, AP000919.4, AP000936.1, AP001025.1, AP001062.1, AP001062.2, AP001062.3, AP001107.3, AP001107.5, AP001160.2, AP001160.3, AP001178.1, AP001266.2, AP001267.1,
AP001267.2, AP001267.4, AP001269.4, AP001412.1, AP001432.1, AP001437.1, AP001453.1, AP001458.1, AP001496.2, AP001628.1, AP001893.3, AP001972.4, AP002340.1, AP002433.1, AP002478.2, AP002761.2, AP002770.1, AP003031.1, AP003064.2, AP003068.1, AP003119.3, AP003385.3, AP003392.4, AP003396.3, AP003419.2,
AP003419.3, AP003680.1, AP004609.1, AP004609.3, AP005137.2, AP005203.1, AP005273.1, AP005329.3, AP005432.2, AP005899.1, AP006287.2, AP006621.1, AP006621.4, AP1AR, AP1G1, AP1G2, AP1M1, AP1M2, AP1S1, AP1S2, AP1S3, AP2A1, AP2A2, AP2B1, AP2S1,
AP3B1, AP3B2, AP3D1, AP3M1, AP3M2, AP3S1, AP3S2, AP4B1, AP4E1, AP4M1, AP4S1, AP5M1, AP5S1, AP5Z1, APAF1, APBA1, APBA2, APBA3, APBB1, APBB2, APBB3, APC, APC2, APCDD1, APEH,
APEX1, APEX2, APH1A, APH1B, API5, APIP, APLF, APLP1, APLP2, APOA1, APOB, APOBEC3B, APOBEC3G, APOBR, APOC1, APOC3, APOC4, APOE, APOH, APOL1, APOL2, APOLD1, APOM, APOO, APPBP2,
APPL1, APPL2, APRT, APTR, APTX, AQP10, AQP3, AQP5, AQP5-AS1, AQP6, AQP7, AQR, ARAF, ARAP1, ARAP2, ARAP3, ARB2A, AREG, AREL1, ARF1, ARF3, ARF4, ARF5, ARF6, ARFGAP1,
ARFGAP2, ARFGEF2, ARFGEF3, ARFIP1, ARFIP2, ARFRP1, ARG2, ARGLU1, ARHGAP1, ARHGAP11B-DT, ARHGAP12, ARHGAP17, ARHGAP18, ARHGAP21, ARHGAP22, ARHGAP23, ARHGAP24, ARHGAP26, ARHGAP27, ARHGAP27P1-BPTFP1-KPNA2P3, ARHGAP29, ARHGAP29-AS1, ARHGAP31-AS1, ARHGAP32, ARHGAP33,
ARHGAP4, ARHGAP40, ARHGAP42, ARHGAP44, ARHGAP45, ARHGAP5, ARHGAP9, ARHGDIA, ARHGEF1, ARHGEF10L, ARHGEF11, ARHGEF12, ARHGEF16, ARHGEF17, ARHGEF18, ARHGEF19, ARHGEF2, ARHGEF2-AS2, ARHGEF26-AS1, ARHGEF28, ARHGEF3, ARHGEF37, ARHGEF39, ARHGEF40, ARHGEF7,
ARHGEF9, ARID1A, ARID1B, ARID2, ARID3A, ARID3B, ARID4A, ARID4B, ARID5A, ARID5B, ARIH1, ARIH2, ARIH2OS, ARL1, ARL10, ARL13B, ARL14EP, ARL15, ARL16, ARL2, ARL2-SNX15, ARL2BP, ARL2BPP10, ARL4A, ARL4C,
ARL4D, ARL5A, ARL5B, ARL5C, ARL6, ARL6IP1, ARL6IP4, ARL6IP5, ARL6IP6, ARL8A, ARL8B, ARMC1, ARMC10, ARMC12, ARMC2, ARMC5, ARMC6, ARMC7, ARMC8, ARMC9, ARMCX5, ARMCX5-GPRASP2, ARMH1, ARMH3, ARMH4,
ARPC1A, ARPC1B, ARPC2, ARPC3, ARPC4, ARPC4-TTLL3, ARPC5, ARPC5L, ARPIN, ARPIN-AP3S2, ARPP19, ARRB1, ARRDC1-AS1, ARRDC2, ARRDC3, ARRDC3-AS1, ARSD, ARSG, ARSI, ARSJ, ARSK, ART3, ART5, ARTN, ARV1,
ARVCF, ARX, ASAH1, ASAH2B, ASAP1, ASAP2, ASAP3, ASB1, ASB13, ASB15, ASB15-AS1, ASB16-AS1, ASB2, ASB6, ASB7, ASB8, ASCC1, ASCC2, ASCC3, ASF1A, ASF1B, ASGR1, ASGR2, ASH1L, ASH2L,
ASIC1, ASL, ASNS, ASNSD1, ASPDH, ASPG, ASPH, ASPHD1, ASPSCR1, ASRGL1, ASS1, ASTE1, ASTILCS, ASTL, ASTN2, ASXL1, ASXL3, ATAD1, ATAD2, ATAD2B, ATAD3A, ATAD3B, ATAD3C, ATAD5, ATAT1,
ATCAY, ATE1, ATF1, ATF3, ATF4, ATF5, ATF6, ATF6-DT, ATF6B, ATF7, ATF7-NPFF, ATF7IP, ATF7IP2, ATG10, ATG101, ATG12, ATG13, ATG14, ATG16L1, ATG16L2, ATG2A, ATG3, ATG4A, ATG4B, ATG4C,
ATG4D, ATG5, ATG7, ATG9A, ATG9B, ATL1, ATL2, ATM, ATMIN, ATN1, ATOH1, ATOH8, ATOSB, ATOX1, ATP10D, ATP11A, ATP11B, ATP11C, ATP13A1, ATP13A2, ATP13A3, ATP13A4, ATP1A1, ATP1A1-AS1, ATP1B2,
ATP1B3, ATP23, ATP2A1, ATP2A1-AS1, ATP2A3, ATP2B1, ATP2B2, ATP2B4, ATP2C2, ATP4A, ATP5F1A, ATP5F1B, ATP5F1C, ATP5F1D, ATP5MC1, ATP5MC2, ATP5MC3, ATP5ME, ATP5MF, ATP5MF-PTCD1, ATP5MJ, ATP5MK, ATP5PB, ATP5PD, ATP5PF,
ATP5PFP2, ATP6AP2, ATP6V0A1, ATP6V0B, ATP6V0C, ATP6V0CP3, ATP6V0D1, ATP6V0D1-DT, ATP6V0E1, ATP6V0E2, ATP6V0E2-AS1, ATP6V1B1-AS1, ATP6V1B2, ATP6V1C1, ATP6V1C2, ATP6V1D, ATP6V1E1, ATP6V1E2, ATP6V1F, ATP6V1G1, ATP6V1G1P2, ATP6V1G2, ATP6V1G2-DDX39B, ATP6V1H, ATP7A,
ATP7B, ATP8A1, ATP8A2, ATP8B1, ATP8B1-AS1, ATP8B2, ATP8B3, ATP9A, ATP9B, ATPAF1, ATPAF2, ATPSCKMT, ATR, ATRAID, ATRN, ATRNL1, ATXN1, ATXN10, ATXN1L, ATXN2, ATXN2L, ATXN7, ATXN7L1, ATXN7L2, ATXN7L3,
ATXN7L3B, AUNIP, AUP1, AURKA, AURKAIP1, AURKB, AURKC, AUTS2, AVPI1, AXDND1, AXIN1, AXIN2, AXL, AZGP1, AZI2, AZIN1, AZIN2, AZU1, B2M, B3GALNT1, B3GALNT2, B3GALT1-AS1, B3GALT4, B3GALT6, B3GALT9,
B3GAT3, B3GLCT, B3GNT2, B3GNT3, B3GNT4, B3GNT7, B3GNT8, B4GALNT1, B4GALNT3, B4GALNT4, B4GALT1, B4GALT2, B4GALT3, B4GALT4, B4GALT5, B4GALT6, B4GALT7, B4GAT1, B4GAT1-DT, B9D1, B9D2, BABAM1, BABAM2, BACC1, BACE1,
BACH2, BAD, BAG1, BAG2, BAG4, BAG5, BAG6, BAHCC1, BAHD1, BAIAP2, BAIAP2-DT, BAIAP2L1, BAIAP2L2, BAIAP3, BAK1, BANF1, BANP, BAP1, BARD1, BARHL1, BARX2, BASP1, BATF2, BATF3, BAZ1A,
BAZ1A-AS1, BAZ1B, BAZ2A, BAZ2B, BBC3, BBIP1, BBLN, BBOF1, BBOX1-AS1, BBS1, BBS10, BBS12, BBS2, BBS4, BBS5, BBS7, BBS7-DT, BBS9, BBX, BCAM, BCAN, BCAN-AS2, BCAP29, BCAR1, BCAR3,
BCAS1, BCAS2, BCAS3, BCAS4, BCAT1, BCAT2, BCCIP, BCDIN3D, BCDIN3D-AS1, BCKDHA, BCKDHB, BCKDK, BCL10, BCL11A, BCL11B, BCL2, BCL2L1, BCL2L11, BCL2L12, BCL2L13, BCL2L2, BCL2L2-PABPN1, BCL3, BCL6, BCL6B,
BCL7A, BCL7B, BCL7C, BCL9, BCL9L, BCLAF1, BCOR, BCORL1, BCR, BCRP2, BCRP4, BCRP8, BCS1L, BDKRB1, BDKRB2, BDNF, BDNF-AS, BDP1, BEAN1, BECN1, BEND3, BEND6, BEND7, BEST1, BET1,
BEX2, BEX3, BFAR, BFSP1, BGLAP, BHLHA15, BHLHE40, BHLHE40-AS1, BHMT2, BICD1, BICD2, BICDL1, BICDL2, BICRA, BICRAL, BID, BIN1, BIN3, BIRC2, BIRC3, BIRC5, BIRC6, BIRC7, BISPR, BIVM,
BKGD, BLCAP, BLM, BLOC1S2, BLOC1S3, BLOC1S5, BLOC1S5-TXNDC5, BLOC1S6, BLTP2, BLTP3A, BLTP3B-DT, BLVRB, BLZF1, BMAL1, BMAL2, BMERB1, BMF, BMI1, BMP1, BMP2K, BMP2K-DT, BMP4, BMP8A, BMP8B, BMPR1A,
BMPR2, BMS1, BMS1P1, BMS1P4, BMS1P4-AGAP5, BNC2, BNIP1, BNIP2, BNIP3, BNIP3L, BNIPL, BOD1, BOD1L1, BOK, BOLA1, BOLA3, BOLA3-DT, BOLL, BOP1, BORCS5, BORCS7, BORCS8, BPGM, BPHL, BPIFB2,
BPNT1, BPTF, BRAF, BRAP, BRCA1, BRD1, BRD10, BRD2, BRD3, BRD3OS, BRD4, BRD7, BRD8, BRD9, BRF1, BRF2, BRI3, BRI3BP, BRICD5, BRIP1, BRIX1, BRK1, BRME1, BRMS1, BRMS1L,
BROX, BRPF1, BRPF3, BRSK1, BRSK2, BRWD1, BRWD3, BSCL2, BSDC1, BSG, BSN, BSN-DT, BST2, BTBD1, BTBD19, BTBD2, BTBD3, BTBD7, BTBD9, BTD, BTF3, BTF3L4, BTG1, BTG2, BTG2-DT,
BTK, BTN2A2, BTN2A3P, BTNL9, BUB1, BUB1B, BUB3, BUD13, BUD13-DT, BUD23, BUD31, BX284668.6, BX323046.1, BX640515.1, BYSL, BZW1, BZW1-AS1, BZW2, C10orf67, C10orf67-AS1, C10orf71, C10orf88, C10orf88B, C10orf95, C10orf95-AS1,
C11orf21, C11orf24, C11orf58, C11orf65, C11orf68, C11orf71, C11orf86, C11orf97, C11orf98, C12orf43, C12orf56, C12orf57, C12orf60, C12orf75, C12orf76, C13orf46, C14orf119, C14orf93, C15orf40, C15orf61, C16orf46, C16orf86, C16orf89, C16orf95, C16orf95-DT,
C17orf100, C17orf107, C17orf114, C17orf58, C17orf75, C18orf32, C18orf54, C19orf12, C19orf25, C19orf38, C19orf44, C19orf47, C19orf48P, C19orf53, C19orf67, C19orf73, C19orf81, C19orf84, C1D, C1GALT1, C1GALT1C1, C1GALT1C1L, C1orf105, C1orf122, C1orf146,
C1orf159, C1orf167, C1orf198, C1orf21, C1orf21-DT, C1orf210, C1orf216, C1orf220, C1orf35, C1orf50, C1orf52, C1orf53, C1orf74, C1QBP, C1QL4, C1QTNF1, C1QTNF1-AS1, C1QTNF12, C1QTNF6, C1R, C1RL, C1RL-AS1, C2, C20orf203, C20orf96,
C21orf58, C21orf91, C22orf23, C22orf39, C22orf46P, C2CD2, C2CD2L, C2CD3, C2CD4A, C2CD4C, C2CD5, C2orf42, C2orf68, C2orf72, C2orf78, C2orf92, C3, C3AR1, C3orf18, C3orf38, C3orf86P, C4orf33, C4orf36, C4orf46, C5AR1,
C5orf15, C5orf22, C5orf24, C5orf34, C5orf47, C5orf63, C6orf120, C6orf132, C6orf136, C6orf47, C6orf52, C6orf62, C6orf89, C7orf25, C7orf57, C8G, C8orf33, C8orf44, C8orf48, C8orf58, C8orf76, C8orf88, C9, C9orf152, C9orf163,
C9orf43, C9orf78, C9orf85, CA11, CA13, CA14, CA2, CA4, CA5A, CA5B, CA5BP1, CA8, CA9, CAAP1, CAB39, CAB39L, CABIN1, CABLES2, CABP1, CABP1-DT, CABYR, CACFD1, CACNA1A, CACNA1D, CACNA1G,
CACNA1G-AS1, CACNA2D4, CACNB2, CACNB3, CACNB4, CACNG2, CACNG7, CACTIN, CACUL1, CACYBP, CAD, CADM1, CADM2, CADM4, CADPS2, CAGE1, CALB2, CALCA, CALCB, CALCOCO1, CALCOCO2, CALD1, CALM1, CALM2, CALM3,
CALML3, CALML4, CALML6, CALR, CALR3, CALU, CALY, CAMK1, CAMK2B, CAMK2G, CAMK2N2, CAMK4, CAMKK1, CAMKK2, CAMKMT, CAMLG, CAMSAP1, CAMSAP2, CAMSAP3, CAMTA2, CAND1, CAND2, CANT1, CANX, CAP1,
CAP1P2, CAP2, CAPG, CAPN10, CAPN12, CAPN15, CAPN2, CAPN5, CAPNS1, CAPRIN1, CAPRIN2, CAPS, CAPS2, CAPZA1, CAPZA2, CAPZB, CARD10, CARD14, CARD19, CARD8, CARD8-AS1, CARD9, CARF, CARHSP1, CARHSP1-DT,
CARM1, CARMIL1, CARMIL2, CARMIL2P1, CARMIL3, CARNMT1, CARS1, CARS2, CASC11, CASC2, CASC3, CASC9, CASD1, CASKIN1, CASKIN2, CASP10, CASP2, CASP3, CASP4, CASP6, CASP7, CASP8, CASP8AP2, CASP9, CASS4,
CAST, CASTOR1, CASTOR3P, CASZ1, CAT, CATIP, CATSPER1, CATSPER2P1, CATSPERD, CATSPERE, CATSPERG, CATSPERZ, CAV1, CAV2, CAV2-DT, CBARP, CBFA2T2, CBFA2T3, CBFB, CBL, CBLB, CBLC, CBLL1, CBLL1-AS1, CBLN2,
CBLN3, CBLN4, CBR1, CBR3-AS1, CBX1, CBX2, CBX3, CBX3P2, CBX4, CBX5, CBX7, CBX8, CBY1, CC2D1A, CC2D1B, CC2D2A, CC2D2B, CCAR1, CCAR2, CCDC102A, CCDC102B, CCDC106, CCDC107, CCDC110, CCDC112,
CCDC116, CCDC117, CCDC12, CCDC120, CCDC121, CCDC122, CCDC124, CCDC125, CCDC126, CCDC127, CCDC13, CCDC13-AS1, CCDC134, CCDC136, CCDC137, CCDC137P1, CCDC138, CCDC14, CCDC142, CCDC144CP, CCDC144NL, CCDC146, CCDC148, CCDC15, CCDC150,
CCDC154, CCDC159, CCDC162P, CCDC163, CCDC167, CCDC169, CCDC169-SOHLH2, CCDC17, CCDC171, CCDC174, CCDC183, CCDC186, CCDC187, CCDC191, CCDC194, CCDC22, CCDC24, CCDC25, CCDC28A, CCDC28A-AS1, CCDC28B, CCDC3, CCDC30, CCDC32, CCDC34,
CCDC38, CCDC39-AS1, CCDC40, CCDC43, CCDC47, CCDC51, CCDC57, CCDC59, CCDC6, CCDC61, CCDC62, CCDC66, CCDC68, CCDC69, CCDC7, CCDC70, CCDC71, CCDC71L, CCDC74A, CCDC77, CCDC78, CCDC82, CCDC83, CCDC85A, CCDC85B,
CCDC85C, CCDC86P2, CCDC88A, CCDC88B, CCDC88C, CCDC88C-DT, CCDC9, CCDC90B, CCDC91, CCDC92, CCDC92B, CCDC97, CCDC9B, CCER1, CCHCR1, CCKBR, CCL20, CCL26, CCM2, CCM2L, CCN2, CCN5, CCNB1, CCNB1IP1, CCNB2,
CCNB3, CCNC, CCND1, CCND2, CCND2-AS1, CCND3, CCNDBP1, CCNE1, CCNE2, CCNF, CCNG1, CCNG2, CCNH, CCNI, CCNJL, CCNK, CCNL1, CCNO, CCNO-DT, CCNT1, CCNT2, CCNY, CCNYL1, CCNYL2, CCNYL7,
CCP110, CCPG1, CCR10, CCR5AS, CCR7, CCRL2, CCS, CCSAP, CCSER2, CCT2, CCT3, CCT4, CCT5, CCT6A, CCT6B, CCT6P1, CCT7, CCT8, CCZ1, CCZ1B, CCZ1P1, CD101-AS1, CD109, CD151, CD163L1,
CD164, CD19, CD22, CD248, CD274, CD276, CD2AP, CD2BP2, CD300LG, CD320, CD33, CD37, CD40, CD46, CD46P1, CD53, CD55, CD59, CD63, CD63-AS1, CD68, CD70, CD72, CD74, CD79A,
CD82, CD83, CD8A, CD9, CD99, CD99L2, CD99P1, CDAN1, CDC123, CDC14A, CDC14B, CDC16, CDC20, CDC20-DT, CDC23, CDC25A, CDC25B, CDC25C, CDC27, CDC34, CDC37, CDC37L1, CDC37L1-DT, CDC40, CDC42
